Organism: Drosophila melanogaster
Source: Alliance of Genome Resources curated wild-type expression

Genes expressed here (1):
- T48 (Transcript 48): (embryonic stage 14, RNA in situ) PMID:1979146

Structure: abdominal segment 6 anterior compartment
Any embryonic segment anterior compartment (FBbt:00111533) that is part of some abdominal segment 6 (FBbt:00000027).
Identifier: FBbt:00007618
Parent terms: is a embryonic segment anterior compartment; part of abdominal segment 6; part of parasegment 11
